FAM120B
Homo sapiens, Harmonizome dataset Pathway Commons Protein-Protein Interactions

family with sequence similarity 120B.  (NCBI Entrez Gene Database, 84498)

Link: http://www.ncbi.nlm.nih.gov/gene/84498
Set type: interacting protein
Association: protein-protein associations from low-throughput or high-throughput protein-protein interaction data
Measurement: association by data aggregation

Genes (8):
HECW2 KCNIP4 NRF1 UBC CUL3 RPL30 TRAF2 UBD
